Organism: Danio rerio
Source: Alliance of Genome Resources disease annotations
Evidence codes: IEA electronic annotation

Associated genes (386):
- ikbkb: implicated via orthology, IEA based on IKBKB (Hsa)
- e2f3: marker via orthology, IEA based on E2F3 (Hsa)
- cadm1a: implicated via orthology, IEA based on CADM1 (Hsa)
- tert: marker via orthology, IEA based on TERT (Hsa)
- tgfbr2a: implicated via orthology, IEA based on Tgfbr2 (Mmu)
- thbs1a: marker via orthology, IEA based on Thbs1 (Rno)
- erbb2: implicated via orthology, IEA based on ERBB2 (Hsa)
- myca: implicated via orthology, IEA based on MYC (Hsa) | marker via orthology, IEA based on MYC (Hsa)
- sult1st4: implicated via orthology, IEA based on SULT1A1 (Hsa)
- mhc1zfa: marker via orthology, IEA based on AZGP1 (Hsa)
- comtb: implicated via orthology, IEA based on COMT (Hsa)
- wfdc1: marker via orthology, IEA based on WFDC1 (Hsa)
- mir126a: marker via orthology, IEA based on MIR126 (Hsa)
- gstp1.1: implicated via orthology, IEA based on GSTP1 (Hsa)
- slco1e1: marker via orthology, IEA based on SLCO1B3 (Hsa)
- ptena: implicated via orthology, IEA based on PTEN (Hsa), Pten (Mmu); IEA based on PTEN (Hsa)
- fgfr2: marker via orthology, IEA based on FGFR2 (Hsa) | implicated via orthology, IEA based on FGFR2 (Hsa), Fgfr2 (Rno)
- ctnnb1: implicated via orthology, IEA based on Ctnnb1 (Mmu) | marker via orthology, IEA based on CTNNB1 (Hsa)
- stat5a: marker via orthology, IEA based on STAT5A (Hsa)
- ncoa2: marker via orthology, IEA based on NCOA2 (Hsa)
- kdm4c: marker via orthology, IEA based on KDM4C (Hsa)
- cdh13 (cadherin 13, H-cadherin (heart)): implicated via orthology, IEA based on CDH13 (Hsa)
- bglapl: implicated via orthology, IEA based on BGLAP (Hsa)
- nelfcd: marker via orthology, IEA based on NELFCD (Hsa)
- pcdh1a: implicated via orthology, IEA based on shg (Dme)
- tcf7: marker via orthology, IEA based on TCF7 (Hsa)
- xiap (X-linked inhibitor of apoptosis): marker via orthology, IEA based on XIAP (Hsa) | implicated via orthology, IEA based on XIAP (Hsa)
- rtel1: implicated via orthology, IEA based on RTEL1 (Hsa)
- sult2st3: implicated via orthology, IEA based on SULT2A1 (Hsa)
- mycbp2: marker via orthology, IEA based on MYCBP2 (Hsa)
- pcdh11: implicated via orthology, IEA based on shg (Dme)
- cbx3b (chromobox 3b): marker via orthology, IEA based on CBX3 (Hsa)
- cbx5: marker via orthology, IEA based on CBX5 (Hsa)
- eef2a.2: marker via orthology, IEA based on EEF2 (Hsa)
- tp73: marker via orthology, IEA based on TP73 (Hsa)
- casp3b: marker via orthology, IEA based on CASP3 (Hsa)
- egfra (epidermal growth factor receptor a (erythroblastic leukemia viral (v-erb-b) oncogene homolog, avian)): implicated via orthology, IEA based on EGFR (Hsa)
- bmp2b: implicated via orthology, IEA based on BMP2 (Hsa) | marker via orthology, IEA based on BMP2 (Hsa)
- fgf7 (fibroblast growth factor 7): marker via orthology, IEA based on FGF7 (Hsa)
- fabp4a: marker via orthology, IEA based on FABP5 (Hsa)
- gstp1.2 (glutathione S-transferase pi 1.2): implicated via orthology, IEA based on GSTP1 (Hsa)
- rca2.2: implicated via orthology, IEA based on CD55 (Hsa)
- akt3a: implicated via orthology, IEA based on AKT3 (Hsa)
- mhc1uma: marker via orthology, IEA based on AZGP1 (Hsa)
- zfhx3b: implicated via orthology, IEA based on ZFHX3 (Hsa)
- baxb: marker via orthology, IEA based on BAX (Hsa)
- ppp2cab (protein phosphatase 2 catalytic subunit alpha b): marker via orthology, IEA based on PPP2CA (Hsa)
- tgfbr2b: implicated via orthology, IEA based on Tgfbr2 (Mmu)
- pax7a: implicated via orthology, IEA based on prd (Dme)
- ccne1: implicated via orthology, IEA based on CycE (Dme)
- tgfb1b: marker via orthology, IEA based on TGFB1 (Hsa)
- ar: marker via orthology, IEA based on AR (Hsa) | implicated via orthology, IEA based on AR (Hsa), Ar (Rno)
- pdgfrb: implicated via orthology, IEA based on Pdgfrb (Rno)
- slco1f2: marker via orthology, IEA based on SLCO1B3 (Hsa)
- foxo3b: marker via orthology, IEA based on FOXO3 (Hsa)
- mmp15b: marker via orthology, IEA based on MMP15 (Hsa)
- mhc2d8.45b1: implicated via orthology, IEA based on HLA-DRB1 (Hsa)
- birc5a: implicated via orthology, IEA based on BIRC5 (Hsa) | marker via orthology, IEA based on BIRC5 (Hsa)
- tp53: implicated via orthology, IEA based on TP53 (Hsa)
- si:dkey-10b15.8: marker via orthology, IEA based on HTRA2 (Hsa)
- zgc:55558: implicated via orthology, IEA based on Ras85D (Dme), let-60 (Cel)
- plaua: marker via orthology, IEA based on PLAU (Hsa)
- egfrb: implicated via orthology, IEA based on EGFR (Hsa)
- mmp13a.1: marker via orthology, IEA based on MMP13 (Hsa)
- pmepa1: marker via orthology, IEA based on PMEPA1 (Hsa)
- mmp13b: marker via orthology, IEA based on MMP13 (Hsa)
- pms2: marker via orthology, IEA based on PMS2 (Hsa)
- tcf3a: marker via orthology, IEA based on TCF3 (Hsa)
- mxb: implicated via orthology, IEA based on MX1 (Hsa)
- htra2-10: marker via orthology, IEA based on HTRA2 (Hsa)
- fabp4b (fatty acid binding protein 4b): marker via orthology, IEA based on FABP5 (Hsa)
- inha (inhibin subunit alpha): marker via orthology, IEA based on INHA (Hsa)
- htra2-6: marker via orthology, IEA based on HTRA2 (Hsa)
- sult2st2: implicated via orthology, IEA based on SULT2A1 (Hsa)
- si:busm1-sl7.7: marker via orthology, IEA based on HTRA2 (Hsa)
- casp3a: marker via orthology, IEA based on CASP3 (Hsa)
- mhc1zba (major histocompatibility complex class I ZBA): marker via orthology, IEA based on AZGP1 (Hsa)
- ptgs2a: implicated via orthology, IEA based on PTGS2 (Hsa)
- gstm.1: implicated via orthology, IEA based on GSTM1 (Hsa)
- msh2: marker via orthology, IEA based on MSH2 (Hsa)
- e2f1: implicated via orthology, IEA based on E2f1 (Dme)
- kmt2e: marker via orthology, IEA based on KMT2E (Hsa)
- ogg1: implicated via orthology, IEA based on OGG1 (Hsa)
- dab2ipb: implicated via orthology, IEA based on DAB2IP (Hsa)
- msmb: implicated via orthology, IEA based on Msmb (Mmu)
- rnasel2: implicated via orthology, IEA based on ANG (Hsa)
- gstt1a: implicated via orthology, IEA based on GSTT1 (Hsa)
- esr2b: implicated via orthology, IEA based on ESR2 (Hsa)
- camk2n1b: marker via orthology, IEA based on CAMK2N1 (Hsa)
- ep300a: marker via orthology, IEA based on EP300 (Hsa)
- im:7151449: implicated via orthology, IEA based on CD55 (Hsa)
- ptk2bb (protein tyrosine kinase 2 beta, b): marker via orthology, IEA based on PTK2B (Hsa)
- cnpy2: implicated via orthology, IEA based on sel (Dme)
- acsl3a: implicated via orthology, IEA based on ACSL3 (Hsa) | marker via orthology, IEA based on ACSL3 (Hsa)
- tubb5: implicated via orthology, IEA based on TUB2 (Sce)
- vegfab: implicated via orthology, IEA based on VEGFA (Hsa)
- stat5b: marker via orthology, IEA based on STAT5A (Hsa)
- cxcl12a (C-X-C motif chemokine ligand 12a): marker via orthology, IEA based on CXCL12 (Hsa)
- klf6a: implicated via orthology, IEA based on KLF6 (Hsa)
- ephb2a: implicated via orthology, IEA based on EPHB2 (Hsa)
- cadm1b (cell adhesion molecule 1b): implicated via orthology, IEA based on CADM1 (Hsa)
- igfbp3: implicated via orthology, IEA based on IGFBP3 (Hsa)
- kdm6a: marker via orthology, IEA based on KDM6A (Hsa)
- tgfb1a: marker via orthology, IEA based on TGFB1 (Hsa)
- hdlbpa: implicated via orthology, IEA based on Dp1 (Dme)
- dusp1: marker via orthology, IEA based on DUSP1 (Hsa)
- erg: implicated via orthology, IEA based on ERG (Hsa)
- chuk: implicated via orthology, IEA based on CHUK (Hsa)
- ctnna1 (catenin alpha 1): marker via orthology, IEA based on CTNNA1 (Hsa)
- setd5: marker via orthology, IEA based on SETD5 (Hsa)
- ptk2ab: marker via orthology, IEA based on PTK2 (Hsa)
- ccndx: implicated via orthology, IEA based on CycD (Dme)
- pdpk1a: implicated via orthology, IEA based on PDPK1 (Hsa)
- akt2: implicated via orthology, IEA based on AKT2 (Hsa)
- tubb2b: implicated via orthology, IEA based on TUB2 (Sce)
- bag1: implicated via orthology, IEA based on BAG1 (Hsa)
- bglap: implicated via orthology, IEA based on BGLAP (Hsa)
- jupa: implicated via orthology, IEA based on JUP (Hsa) | marker via orthology, IEA based on JUP (Hsa)
- ctnnb2: implicated via orthology, IEA based on Ctnnb1 (Mmu) | marker via orthology, IEA based on CTNNB1 (Hsa)
- atf3: marker via orthology, IEA based on ATF3 (Hsa)
- cxcr4b: implicated via orthology, IEA based on CXCR4 (Hsa)
- cyp51a1: implicated via orthology, IEA based on ERG11 (Sce)
- icam3 (intercellular adhesion molecule 3): implicated via orthology, IEA based on ICAM1 (Hsa)
- timp2b: marker via orthology, IEA based on TIMP2 (Hsa)
- kdm5ba: marker via orthology, IEA based on KDM5B (Hsa)
- srebf2: marker via orthology, IEA based on SREBF2 (Hsa) | implicated via orthology, IEA based on SREBF2 (Hsa)
- kdm5a: marker via orthology, IEA based on KDM5A (Hsa)
- rbl1: implicated via orthology, IEA based on Rbf (Dme)
- cyp1a: implicated via orthology, IEA based on CYP1A1 (Hsa)
- ercc2: implicated via orthology, IEA based on ERCC2 (Hsa)
- mxi1: implicated via orthology, IEA based on MXI1 (Hsa)
- mhc1zja: marker via orthology, IEA based on AZGP1 (Hsa)
- mrgbp: implicated via orthology, IEA based on MrgBP (Dme)
- sos1: marker via orthology, IEA based on SOS1 (Hsa)
- kif5ab: implicated via orthology, IEA based on KIF5A (Hsa)
- erbb3b: marker via orthology, IEA based on ERBB3 (Hsa)
- pik3cb: marker via orthology, IEA based on PIK3CB (Hsa) | implicated via orthology, IEA based on PIK3CB (Hsa)
- nkain2: marker via orthology, IEA based on NKAIN2 (Hsa)
- nkx3-1: implicated via orthology, IEA based on Nkx3-1 (Mmu)
- erbb4b (erb-b2 receptor tyrosine kinase 4b): marker via orthology, IEA based on ERBB4 (Hsa)
- tusc3: implicated via orthology, IEA based on Ostγ (Dme)
- daxx: marker via orthology, IEA based on DAXX (Hsa)
- tle5: marker via orthology, IEA based on TLE5 (Hsa)
- htra2-3: marker via orthology, IEA based on HTRA2 (Hsa)
- tlr2 (toll-like receptor 2): implicated via orthology, IEA based on TLR2 (Hsa)
- elac2: implicated via orthology, IEA based on ELAC2 (Hsa)
- pdpk1b: implicated via orthology, IEA based on PDPK1 (Hsa)
- cdkn2: implicated via orthology, IEA based on CDKN2A (Hsa) | marker via orthology, IEA based on CDKN2A (Hsa), CDKN2B (Hsa)
- tsg101a: implicated via orthology, IEA based on TSG101 (Hsa)
- tnfb: implicated via orthology, IEA based on TNF (Hsa)
- tfdp2: implicated via orthology, IEA based on Dp (Dme)
- cxcr4a: implicated via orthology, IEA based on CXCR4 (Hsa)
- vdac1: implicated via orthology, IEA based on VDAC1 (Hsa)
- caspa: marker via orthology, IEA based on CASP1 (Hsa)
- jak1: implicated via orthology, IEA based on JAK1 (Hsa)
- tfdp1a: implicated via orthology, IEA based on Dp (Dme)
- slco1f1 (solute carrier organic anion transporter family, member 1F1): marker via orthology, IEA based on SLCO1B3 (Hsa)
- smarca2: marker via orthology, IEA based on SMARCA2 (Hsa)
- agap2: implicated via orthology, IEA based on AGAP2 (Hsa)
- apc: implicated via orthology, IEA based on Apc (Mmu); IEA based on APC (Hsa)
- cd44b (CD44 molecule (IN blood group) b): implicated via orthology, IEA based on CD44 (Hsa)
- hif1aa (hypoxia inducible factor 1 subunit alpha a): implicated via orthology, IEA based on HIF1A (Hsa)
- chga: implicated via orthology, IEA based on CHGA (Hsa)
- cbx3a: marker via orthology, IEA based on CBX3 (Hsa)
- insb: marker via orthology, IEA based on INS (Hsa)
- rca2.1 (regulator of complement activation group 2 gene 1): implicated via orthology, IEA based on CD55 (Hsa)
- si:dkey-78a14.5: implicated via orthology, IEA based on NAT1 (Hsa), NAT2 (Hsa)
- tnfa: implicated via orthology, IEA based on TNF (Hsa)
- bmp6: marker via orthology, IEA based on BMP6 (Hsa)
- kdm4b: marker via orthology, IEA based on KDM4B (Hsa)
- zfhx3a (zinc finger homeobox 3a): implicated via orthology, IEA based on ZFHX3 (Hsa)
- cdk2: implicated via orthology, IEA based on CDK2 (Hsa)
- mhc2dab: implicated via orthology, IEA based on HLA-DRB1 (Hsa)
- phf8 (PHD finger protein 8): marker via orthology, IEA based on PHF8 (Hsa)
- fgfr1b: marker via orthology, IEA based on FGFR1 (Hsa)
- ptk2ba: marker via orthology, IEA based on PTK2B (Hsa)
- zgc:101040: implicated via orthology, IEA based on NAT1 (Hsa), NAT2 (Hsa)
- nfkbiab: implicated via orthology, IEA based on NFKBIA (Hsa) | marker via orthology, IEA based on NFKBIA (Hsa)
- mhc1zca: marker via orthology, IEA based on AZGP1 (Hsa)
- htra2-14: marker via orthology, IEA based on HTRA2 (Hsa)
- dab2ipa: implicated via orthology, IEA based on DAB2IP (Hsa)
- ptk2aa: marker via orthology, IEA based on PTK2 (Hsa)
- mmp15a: marker via orthology, IEA based on MMP15 (Hsa)
- acsl3b: implicated via orthology, IEA based on ACSL3 (Hsa) | marker via orthology, IEA based on ACSL3 (Hsa)
- map2k5: marker via orthology, IEA based on MAP2K5 (Hsa)
- raf1b: marker via orthology, IEA based on RAF1 (Hsa)
- thrb: implicated via orthology, IEA based on THRB (Hsa)
- eef2b: marker via orthology, IEA based on EEF2 (Hsa)
- kif5aa: implicated via orthology, IEA based on KIF5A (Hsa)
- setdb1a: marker via orthology, IEA based on SETDB1 (Hsa)
- kmt2d: marker via orthology, IEA based on KMT2D (Hsa)
- bmp2a: marker via orthology, IEA based on BMP2 (Hsa) | implicated via orthology, IEA based on BMP2 (Hsa)
- ccnd2a (cyclin D2, a): implicated via orthology, IEA based on CCND2 (Hsa); IEA based on CCND2 (Hsa), CycD (Dme)
- src: implicated via orthology, IEA based on SRC (Hsa)
- smad3a (SMAD family member 3a): marker via orthology, IEA based on SMAD3 (Hsa)
- zgc:65894: implicated via orthology, IEA based on TUB2 (Sce)
- ncoa1: marker via orthology, IEA based on NCOA1 (Hsa)
- chaf1b: marker via orthology, IEA based on CHAF1B (Hsa)
- alox12: marker via orthology, IEA based on ALOX12 (Hsa)
- rb1: implicated via orthology, IEA based on RB1 (Hsa)
- si:dkey-78a14.4: implicated via orthology, IEA based on NAT1 (Hsa), NAT2 (Hsa)
- cd82a: marker via orthology, IEA based on CD82 (Hsa)
- cxcl12b: marker via orthology, IEA based on CXCL12 (Hsa)
- map3k7: implicated via orthology, IEA based on MAP3K7 (Hsa)
- ptgs2b: implicated via orthology, IEA based on PTGS2 (Hsa)
- hrasa: implicated via orthology, IEA based on Ras85D (Dme), let-60 (Cel)
- chico: marker via orthology, IEA based on TLE5 (Hsa)
- hdlbpb: implicated via orthology, IEA based on Dp1 (Dme)
- myo6b (myosin VIb): marker via orthology, IEA based on MYO6 (Hsa)
- ccne2: implicated via orthology, IEA based on CycE (Dme)
- smad3b: marker via orthology, IEA based on SMAD3 (Hsa)
- mad1l1: implicated via orthology, IEA based on MAD1L1 (Hsa)
- kmt2ba: marker via orthology, IEA based on KMT2B (Hsa)
- mt-atp6: implicated via orthology, IEA based on ATP6 (Sce)
- fgfr1a: marker via orthology, IEA based on FGFR1 (Hsa)
- hoxb13a: marker via orthology, IEA based on HOXB13 (Hsa)
- kmt2bb: marker via orthology, IEA based on KMT2B (Hsa)
- eef2l2: marker via orthology, IEA based on EEF2 (Hsa)
- camk2n2a (calcium/calmodulin dependent protein kinase II inhibitor 2a): marker via orthology, IEA based on CAMK2N1 (Hsa)
- ehbp1: implicated via orthology, IEA based on EHBP1 (Hsa)
- top2a: marker via orthology, IEA based on TOP2A (Hsa)
- tcf7l2: implicated via orthology, IEA based on TCF7L2 (Hsa)
- pax7b: implicated via orthology, IEA based on prd (Dme)
- ccnd3: implicated via orthology, IEA based on CycD (Dme) | marker via orthology, IEA based on CCND3 (Hsa)
- klf6b: implicated via orthology, IEA based on KLF6 (Hsa)
- cyp3a65: implicated via orthology, IEA based on CYP3A4 (Hsa)
- grb2b: implicated via orthology, IEA based on GRB2 (Hsa)
- xrcc1: implicated via orthology, IEA based on XRCC1 (Hsa)
- nras: marker via orthology, IEA based on NRAS (Hsa) | implicated via orthology, IEA based on Ras85D (Dme), let-60 (Cel)
- tubb4ba: implicated via orthology, IEA based on TUB2 (Sce)
- kdm6al: marker via orthology, IEA based on KDM6A (Hsa)
- golm1 (golgi membrane protein 1): marker via orthology, IEA based on GOLM1 (Hsa)
- ppp2caa: marker via orthology, IEA based on PPP2CA (Hsa)
- mapk7: marker via orthology, IEA based on MAPK7 (Hsa)
- eef2a.1 (eukaryotic translation elongation factor 2a, tandem duplicate 1): marker via orthology, IEA based on EEF2 (Hsa)
- plaub: marker via orthology, IEA based on PLAU (Hsa)
- ccnd1: implicated via orthology, IEA based on Ccnd1 (Rno), CycD (Dme)
- mtor: implicated via orthology, IEA based on MTOR (Hsa)
- cyp17a2: implicated via orthology, IEA based on CYP17A1 (Hsa)
- cdc25b: marker via orthology, IEA based on CDC25B (Hsa)
- vegfaa: implicated via orthology, IEA based on VEGFA (Hsa)
- smarca4a: implicated via orthology, IEA based on SMARCA4 (Hsa) | marker via orthology, IEA based on SMARCA4 (Hsa)
- nbn: implicated via orthology, IEA based on NBN (Hsa)
- tmeff2a: implicated via orthology, IEA based on TMEFF2 (Hsa) | marker via orthology, IEA based on TMEFF2 (Hsa)
- cdk13: marker via orthology, IEA based on CDK13 (Hsa)
- tfr1b: marker via orthology, IEA based on TFRC (Hsa)
- hrasb: implicated via orthology, IEA based on Ras85D (Dme), let-60 (Cel)
- c6ast1: implicated via orthology, IEA based on Semp1 (Dme)
- ncoa4: marker via orthology, IEA based on NCOA4 (Hsa)
- pon1: marker via orthology, IEA based on PON1 (Hsa)
- foxo1a: marker via orthology, IEA based on FOXO1 (Hsa)
- prpf8: implicated via orthology, IEA based on PRP8 (Sce)
- foxo1b: marker via orthology, IEA based on FOXO1 (Hsa)
- srd5a2a: marker via orthology, IEA based on SRD5A2 (Hsa) | implicated via orthology, IEA based on SRD5A2 (Hsa)
- si:dkey-30c15.12: implicated via orthology, IEA based on CDH1 (Hsa) | marker via orthology, IEA based on CDH1 (Hsa)
- cd82b: marker via orthology, IEA based on CD82 (Hsa)
- e2f5: marker via orthology, IEA based on E2F5 (Hsa)
- ep300b: marker via orthology, IEA based on EP300 (Hsa)
- bcl2b: implicated via orthology, IEA based on BCL2 (Hsa) | marker via orthology, IEA based on BCL2 (Hsa)
- nfkb1: implicated via orthology, IEA based on NFKB1 (Hsa)
- si:rp71-1f1.5: implicated via orthology, IEA based on NAT1 (Hsa), NAT2 (Hsa)
- skp2: marker via orthology, IEA based on SKP2 (Hsa)
- si:ch73-383l1.1: marker via orthology, IEA based on ERBB4 (Hsa)
- pik3r2: marker via orthology, IEA based on PIK3R2 (Hsa)
- mhc1zea: marker via orthology, IEA based on AZGP1 (Hsa)
- htra2-4: marker via orthology, IEA based on HTRA2 (Hsa)
- gstm.2: implicated via orthology, IEA based on GSTM1 (Hsa)
- mhc2dbb: implicated via orthology, IEA based on HLA-DRB1 (Hsa)
- akt1: implicated via orthology, IEA based on AKT1 (Hsa)
- smad9: marker via orthology, IEA based on SMAD9 (Hsa)
- tfr1a: marker via orthology, IEA based on TFRC (Hsa)
- fgfr4: implicated via orthology, IEA based on FGFR4 (Hsa)
- tmeff2b: implicated via orthology, IEA based on TMEFF2 (Hsa) | marker via orthology, IEA based on TMEFF2 (Hsa)
- slco1d1: marker via orthology, IEA based on SLCO1B3 (Hsa)
- raf1a: marker via orthology, IEA based on RAF1 (Hsa)
- mmp2: marker via orthology, IEA based on MMP2 (Hsa)
- ccna1: implicated via orthology, IEA based on CCNA1 (Hsa)
- prex1: marker via orthology, IEA based on PREX1 (Hsa)
- ins: marker via orthology, IEA based on INS (Hsa)
- pik3r1: marker via orthology, IEA based on PIK3R1 (Hsa)
- esr1: marker via orthology, IEA based on ESR1 (Hsa) | implicated via orthology, IEA based on ESR1 (Hsa)
- pcdh1b (protocadherin 1b): implicated via orthology, IEA based on shg (Dme)
- ptenb: implicated via orthology, IEA based on PTEN (Hsa); IEA based on PTEN (Hsa), Pten (Mmu)
- si:ch73-217n20.1: implicated via orthology, IEA based on CD55 (Hsa)
- tsg101b: implicated via orthology, IEA based on TSG101 (Hsa)
- akt3b (AKT serine/threonine kinase 3b): implicated via orthology, IEA based on AKT3 (Hsa)
- zgc:103601: implicated via orthology, IEA based on NAT1 (Hsa), NAT2 (Hsa)
- chd1: implicated via orthology, IEA based on CHD1 (Hsa), CHD1 (Sce)
- bmp7a: implicated via orthology, IEA based on BMP7 (Hsa) | marker via orthology, IEA based on BMP7 (Hsa)
- kmt2ca: marker via orthology, IEA based on KMT2C (Hsa)
- lef1: marker via orthology, IEA based on LEF1 (Hsa)
- wif1: marker via orthology, IEA based on WIF1 (Hsa)
- phlpp1: marker via orthology, IEA based on PHLPP1 (Hsa)
- esr2a: implicated via orthology, IEA based on ESR2 (Hsa)
- nfkbiaa: marker via orthology, IEA based on NFKBIA (Hsa) | implicated via orthology, IEA based on NFKBIA (Hsa)
- adsl: marker via orthology, IEA based on ADSL (Hsa)
- fhit: implicated via orthology, IEA based on FHIT (Hsa)
- setdb1b: marker via orthology, IEA based on SETDB1 (Hsa)
- lig4: implicated via orthology, IEA based on LIG4 (Hsa)
- hnrnpk: marker via orthology, IEA based on HNRNPK (Hsa)
- kdm5bb: marker via orthology, IEA based on KDM5B (Hsa)
- cyp3c1: implicated via orthology, IEA based on CYP3A4 (Hsa)
- srd5a2b: marker via orthology, IEA based on SRD5A2 (Hsa) | implicated via orthology, IEA based on SRD5A2 (Hsa)
- ncoa3: marker via orthology, IEA based on NCOA3 (Hsa)
- kdm4ab: marker via orthology, IEA based on KDM4A (Hsa)
- mhc2dcb: implicated via orthology, IEA based on HLA-DRB1 (Hsa)
- mhc1uba (major histocompatibility complex class I UBA): marker via orthology, IEA based on AZGP1 (Hsa)
- wnt2: marker via orthology, IEA based on WNT2 (Hsa)
- gstt1b: implicated via orthology, IEA based on GSTT1 (Hsa)
- myo6a: marker via orthology, IEA based on MYO6 (Hsa)
- baxa: marker via orthology, IEA based on BAX (Hsa)
- vdra: implicated via orthology, IEA based on VDR (Hsa)
- zgc:56622: marker via orthology, IEA based on AKR1C3 (Hsa)
- mhc1zda: marker via orthology, IEA based on AZGP1 (Hsa)
- fgd1: marker via orthology, IEA based on FGD1 (Hsa)
- ilk: marker via orthology, IEA based on ILK (Hsa)
- htra2-7: marker via orthology, IEA based on HTRA2 (Hsa)
- ephb2b: implicated via orthology, IEA based on EPHB2 (Hsa)
- eng (endoglin): marker via orthology, IEA based on ENG (Hsa)
- hce2l1: implicated via orthology, IEA based on Semp1 (Dme)
- jupb: marker via orthology, IEA based on JUP (Hsa) | implicated via orthology, IEA based on JUP (Hsa)
- erbb4a (erb-b2 receptor tyrosine kinase 4a): marker via orthology, IEA based on ERBB4 (Hsa)
- sult2st1 (sulfotransferase family 2, cytosolic sulfotransferase 1): implicated via orthology, IEA based on SULT2A1 (Hsa)
- eaf2: marker via orthology, IEA based on EAF2 (Hsa)
- eno2: implicated via orthology, IEA based on ENO2 (Hsa)
- sirt1: marker via orthology, IEA based on SIRT1 (Hsa)
- hif1ab: implicated via orthology, IEA based on HIF1A (Hsa)
- igf1ra: marker via orthology, IEA based on IGF1R (Hsa)
- dre-mir-152: marker via orthology, IEA based on MIR152 (Hsa)
- bmp7b: implicated via orthology, IEA based on BMP7 (Hsa) | marker via orthology, IEA based on BMP7 (Hsa)
- kmt2a: marker via orthology, IEA based on KMT2A (Hsa)
- tubb4bl: implicated via orthology, IEA based on TUB2 (Sce)
- mxa: implicated via orthology, IEA based on MX1 (Hsa)
- amd1: marker via orthology, IEA based on AMD1 (Hsa)
- cav1: implicated via orthology, IEA based on CAV1 (Hsa)
- stat3: implicated via orthology, IEA based on STAT3 (Hsa)
- eif3hb: implicated via orthology, IEA based on EIF3H (Hsa) | marker via orthology, IEA based on EIF3H (Hsa)
- chd2: implicated via orthology, IEA based on CHD1 (Sce)
- ccnb1: implicated via orthology, IEA based on CCNB1 (Hsa)
- camk2n1a: marker via orthology, IEA based on CAMK2N1 (Hsa)
- cdk4 (cyclin dependent kinase 4): implicated via orthology, IEA based on CDK4 (Hsa), Cdk4 (Dme)
- chek2: implicated via orthology, IEA based on CHEK2 (Hsa)
- cdkn1a (cyclin dependent kinase inhibitor 1A): marker via orthology, IEA based on CDKN1A (Hsa)
- cyp17a1: implicated via orthology, IEA based on CYP17A1 (Hsa)
- il16: implicated via orthology, IEA based on IL16 (Hsa)
- dnmt1: marker via orthology, IEA based on DNMT1 (Hsa)
- rassf1: implicated via orthology, IEA based on RASSF1 (Hsa)
- stat6: marker via orthology, IEA based on STAT6 (Hsa)
- rnasel3: implicated via orthology, IEA based on ANG (Hsa)
- tcf3b: marker via orthology, IEA based on TCF3 (Hsa)
- bcl2a (BCL2 apoptosis regulator a): implicated via orthology, IEA based on BCL2 (Hsa) | marker via orthology, IEA based on BCL2 (Hsa)
- comta: implicated via orthology, IEA based on COMT (Hsa)
- birc5b (baculoviral IAP repeat containing 5b): marker via orthology, IEA based on BIRC5 (Hsa) | implicated via orthology, IEA based on BIRC5 (Hsa)
- igf1rb: marker via orthology, IEA based on IGF1R (Hsa)
- cnpy1: implicated via orthology, IEA based on sel (Dme)
- kdm4aa: marker via orthology, IEA based on KDM4A (Hsa)
- tspy: implicated via orthology, IEA based on TSPY1 (Hsa)
- tubb2: implicated via orthology, IEA based on TUB2 (Sce)
- cdh1: implicated via orthology, IEA based on CDH1 (Hsa) | marker via orthology, IEA based on CDH1 (Hsa)
- cd44a: implicated via orthology, IEA based on CD44 (Hsa)
- mhc2dgb: implicated via orthology, IEA based on HLA-DRB1 (Hsa)
- ccnd2b: implicated via orthology, IEA based on CCND2 (Hsa), CycD (Dme); IEA based on CCND2 (Hsa)
- cbx1a: marker via orthology, IEA based on CBX1 (Hsa)
- fas: implicated via orthology, IEA based on FAS (Hsa) | marker via orthology, IEA based on FAS (Hsa)
- erbb3a: marker via orthology, IEA based on ERBB3 (Hsa)
- mmp20a: marker via orthology, IEA based on Mmp7 (Rno)
- grp: marker via orthology, IEA based on GRP (Hsa)
- flt3: implicated via orthology, IEA based on FLT3 (Hsa)
- brca2: implicated via orthology, IEA based on BRCA2 (Hsa) | marker via orthology, IEA based on Brca2 (Rno)
- pax3a: implicated via orthology, IEA based on prd (Dme)
- mycb: implicated via orthology, IEA based on MYC (Hsa) | marker via orthology, IEA based on MYC (Hsa)
- snrpe: marker via orthology, IEA based on SNRPE (Hsa)
- srd5a1: marker via orthology, IEA based on Srd5a1 (Rno); IEA based on SRD5A1 (Hsa) | implicated via orthology, IEA based on SRD5A1 (Hsa), Srd5a1 (Rno)
- bik: implicated via orthology, IEA based on BIK (Hsa)
- vdrb: implicated via orthology, IEA based on VDR (Hsa)
- cbx1b: marker via orthology, IEA based on CBX1 (Hsa)
- timp2a: marker via orthology, IEA based on TIMP2 (Hsa)
- hnrpkl: marker via orthology, IEA based on HNRNPK (Hsa)
- eif3ha: marker via orthology, IEA based on EIF3H (Hsa) | implicated via orthology, IEA based on EIF3H (Hsa)
- foxo3a: marker via orthology, IEA based on FOXO3 (Hsa)
- pebp1: implicated via orthology, IEA based on PEBP1 (Hsa)
- kmt2cb: marker via orthology, IEA based on KMT2C (Hsa)
- magt1: implicated via orthology, IEA based on Ostγ (Dme)
- ezh2: marker via orthology, IEA based on EZH2 (Hsa)
- grb2a: implicated via orthology, IEA based on GRB2 (Hsa)
- tubb4bb: implicated via orthology, IEA based on TUB2 (Sce)

Further genes annotated to more specific terms (99):
stat1b, areg, casp6b.1, aurka, aurkb, insrb, fgf8b, spp1, prkcq, bada, zgc:92313, smad4a, spint1b, map2k7, pdgfd, st14a, prkcaa, fgf8a, tp63, cd9b, csf1rb, fgf6a, hdac3, cyp19a1b, plk1,
slc30a4, map2k4a, lrp1aa, carm1, jun, clu, csf1ra, mapk1, nme2b.1, spint1a, rxraa, fgf2, cga, phb1, cyp19a1a, angpt1, stat1a, amacr, timp4.1, cdkn1bb, sars1, atf4a, timp4.2, bcl2l1, lrp1ab,
creb3l4, nuf2, rela, st14b, hdac1, met, prss60.3, mki67, timp4.3, mgp, kdr, apex1, ghrh, bmp4, prkcab, badb, map2k6, pdgfaa, pdgfab, hmbsa, tmbim6, igf1, insra, adipor1b, si:ch211-218c6.8,
hmbsb, casp6b.2, smad4b, braf, adipor1a, map2k4b, adipoqb, flt1, fzd4, casp6a, atf4b, map2k1, cd9a, si:ch211-226m16.2, cdkn1ba, pam, btg2, crkl, pdgfra, bin1b, atm, fgf6b, adipoqa, rxrab

Disease: prostate cancer
A male reproductive organ cancer that is located in the prostate.
Identifier: DOID:10283
Synonyms: cancer of prostate; cancer of the prostate; malignant tumor of prostate; malignant tumor of the prostate; prostate cancers; prostatic cancer
Parent terms: is a male reproductive organ cancer; is a Prostatic Neoplasms
Child terms with annotated genes: prostate carcinoma (157)
